GO term: alpha2-adrenergic receptor activity
Species: Homo sapiens
Database: Gene Ontology annotations
Description: Combining with epinephrine or norepinephrine to initiate a change in cell activity via activation of a G protein, with pharmacological characteristics of alpha2-adrenergic receptors; the activity involves transmitting the signal to the Gi alpha subunit of a heterotrimeric G protein.
Identifier: GO:0004938
Synonyms: alpha2 adrenoceptor
Parent terms: is a alpha-adrenergic receptor activity
Aspect: molecular function
Evidence codes: EXP inferred from experiment; IBA biological aspect of ancestor; IDA direct assay; IEA electronic annotation; IMP mutant phenotype; ISS sequence or structural similarity; TAS traceable author statement

Genes annotated directly (3):
- ADRA2A (adrenoceptor alpha 2A): enables, EXP PMID:10948191; IDA PMID:10948191; IMP PMID:27376152; IMP PMID:35245122; 3 more
- ADRA2B (adrenoceptor alpha 2B): enables, IMP (part of adenylate cyclase-inhibiting G protein-coupled receptor signaling pathway) PMID:11056163; IMP (part of adenylate cyclase-inhibiting adrenergic receptor signaling pathway) PMID:11056163; IDA PMID:17215105; TAS PMID:2164221; 2 more
- ADRA2C (adrenoceptor alpha 2C): enables, IMP PMID:10647009; EXP PMID:10948191; IDA PMID:17215105; IDA (part of adenylate cyclase-inhibiting adrenergic receptor signaling pathway; has input GNAO1) PMID:2842764; 3 more
